Organism: Nakaseomyces glabratus CBS 138
Source: Gene Ontology annotations
Aspect: biological process
Evidence codes: IEA electronic annotation

Genes annotated directly (2):
- CAGL0G09317g: acts upstream of or within, IEA
- CAGL0H04411g: acts upstream of or within, IEA

GO term: termination of RNA polymerase II transcription, exosome-dependent
The process in which transcription of nonpolyadenylated RNA polymerase II transcripts is terminated; coupled to the maturation of the RNA 3'-end.
Identifier: GO:0030847
Synonyms: termination of RNA polymerase II transcription, poly(A)-independent; transcription termination from Pol II promoter, poly(A)-independent; transcription termination from Pol II promoter, RNA polymerase(A)-independent
Parent terms: is a termination of RNA polymerase II transcription
